Organism: Homo sapiens
Source: Enrichr library DepMap WG CRISPR Screens Broad CellLines 2019
Set type: genes whose CRISPR knockout reduces the fitness of a cancer cell line
Resource: https://depmap.org/

Genes (418):
ABHD17A, ABT1, ACD, ACTR3, ACTR5, ADAM11, ADAMTS7, ADAT3, ADNP, ADSS2, AFDN, AGO2, AHCYL1, AKTIP, AMD1, ANKH, ANKRD11, AP2B1, APC, ARF1, ARHGAP11B, ARHGAP5, ARHGEF7, ARID1B, ARID2,
ARMC6, ASF1A, ASH1L, ASNS, ATIC, ATP5MG, ATP5PF, ATP6V0D1, ATXN7L3, B3GAT3, BATF2, BAZ1B, BCAN, BET1, BLTP2, BRD2, BTAF1, C17orf58, C1orf159, C8orf33, CA5A, CAD, CAMSAP2, CARM1, CCDC106,
CCDC12, CCDC137, CCDC78, CCNF, CCP110, CD2BP2, CDCA3, CDK4, CDK5RAP2, CEACAM6, CENPP, CEP68, CEP97, CGB5, CHTF18, CIAO2A, CIT, CLPS, COA5, COG6, COP1, COQ7, COX10, COX19, COX6B1,
CRAMP1, CREBBP, CRK, CTDNEP1, CTDSP2, CUL7, CXCL1, CYP4F2, DARS2, DDN, DDRGK1, DDX39B, DLD, DLG5, DLST, DNAAF5, DNAJA1, DNMT1, DOCK6, DPH1, DPH2, DPH5, DPH7, DPPA2, DPPA5,
DPY30, DROSHA, EED, EGLN2, EIF2AK4, EIF3J, EIF4EBP1, EIPR1, ELMO2, ELP4, EMC2, EMC6, EP300, EPS8L3, EXOC2, FAAP100, FAM120A2P, FAM219A, FANCA, FANCM, FBXO11, FCGR1BP, FCHO2, FDFT1, FDX1,
FH, FIG4, FKBP6, FLII, FPGS, FSAF1, FZR1, GABPB1, GANAB, GCSH, GDI2, GET4, GFPT1, GNG3, GNPNAT1, GOLGA6L10, GPAT2, GPATCH1, GPI, GTF2H2, H1-4, H2BC15, H2BC18, H3-3B, HAAO,
HDIP1, HEATR3, HERC2, HNF1B, HNRNPA1, HS6ST1, HSD11B1L, IBA57, IER5L, IFT70A, IGSF3, ILK, INS, IPO5, IPPK, ITGAV, ITGB3, KCTD10, KIAA1143, KIF18B, KIF20A, KIF2C, KLF5, KLF7, KLHL9,
KMT2A, KMT5A, KNTC1, KPNA6, KRT17, KRTAP10-1, KRTAP10-9, KRTAP21-1, KRTAP9-2, KRTAP9-4, LAMTOR1, LARP1, LARP4, LCE1E, LCMT1, LENG1, LIAS, LIG3, LIMS1, LIN7C, LIPT1, LLPH, LPAR2, LST1, LTB4R2,
MAP1LC3B, MAPRE1, MARCHF9, MARK2, MCAT, MCRS1, MDM2, MEAF6, MECOM, MECR, MED31, MEMO1, MEN1, METTL23, MEX3B, MICOS13, MIEN1, MRM2, MRPL1, MRPL23, MRPL37, MRPL46, MRPL51, MRPS2, MRPS30,
MRTFA, MSRB1, MTCH2, MTERF4, MTG1, MTRF1L, MXRA7, MYL9, MZF1, NCAN, NCOA4, NDUFAF7, NDUFB7, NDUFB9, NDUFS8, NEMF, NFATC2IP, NFU1, NME5, NPIPA5, NPIPB5, NSMCE4A, NUFIP1, NXT1, OBP2A,
OGDH, OGFOD1, OR10H2, OR1E2, OR4N2, OST4, OXSM, PA2G4, PAICS, PALM, PANK3, PARD6B, PARN, PARVA, PAX8, PDCL, PDE12, PDS5A, PFAS, PFDN4, PGM3, PGM5, PHC1, PIGH, PIGM,
PIGS, PIGT, PIGW, PIK3CA, PKN2, PMM2, POLE3, POLE4, POLG, PPME1, PRAMEF17, PRAMEF5, PRKCI, PRODH2, PSAT1, PSME2, PTAR1, PTCD1, PTPRU, PUM1, PXN, RAB10, RAD1, RAD54L2, RANBP1,
RB1CC1, RBM4, RBX1, RFK, RHBDF1, RHOA, RHPN1, RIC8A, RIPK3, RNASEH2A, RPIA, RPL22L1, RPP25L, RPUSD4, RRAGA, RRAGC, RRAS2, RSPH10B2, RTN3, SACK1E, SAMD4B, SCAF11, SCRN2, SEMA3F, SFR1,
SH3PXD2A, SIVA1, SKIC2, SLAMF9, SLBP, SLC25A1, SLC25A22, SLC25A28, SLC2A1, SLK, SLX9, SMARCA4, SMARCA5, SMUG1, SNAP29, SOX17, SP1, SPAG5, SPTLC2, SPTSSA, SREK1, SSB, STEAP3, STK11, STN1,
SYT5, TAF12, TAF4, TAX1BP1, TBC1D3F, TBP, TFB1M, TIGD1, TIPRL, TM9SF2, TMA7, TMEM82, TNPO1, TOX4, TREML2, TRIM28, TRIM49C, TRIT1, TRNAU1AP, TSC22D2, TUBD1, TULP1, TVP23C, TXN2, TYMS,
UBE2S, UGP2, UMPS, UPF3A, UQCC2, UQCR10, USE1, USP17L5, USP18, USP19, UXS1, VAC14, VCL, VPS16, VPS45, VPS72, WASHC3, WASHC5, WDR48, WDR83, WWTR1, XPOT, XRCC1, XRCC4, XYLT2,
YAP1, YJEFN3, YPEL1, YPEL3, YWHAE, YWHAZ, ZBTB39, ZBTB45, ZBTB7A, ZC3H11A, ZC3H7B, ZEB1, ZFR, ZNF174, ZNF335, ZNF593, ZNF622, ZNF629

Gene set: CAL-51
